Set: PMC10325051-pcbi.1010459.s002.pdf-0-YES1 YES1
Species: Homo sapiens
Database: Enrichr library Rummagene kinases
Study: PMC10325051
Set type: gene sets mined from supplementary tables of open-access papers
Resource: https://rummagene.com/

Genes (20):
CSNK1E, LATS1, MAP2K1, MAP3K1, MINK1, MTOR, PAK1, PAK3, PDGFRB, PIK3CA, PIK3CB, PLK1, PRKACA, PRKACB, PRKCI, RPS6KA2, RPS6KB1, TNK2, TPTEP2-CSNK1E, TTK
